# regulation of cilium beat frequency

Organism: Homo sapiens
Source: miEAA, miRPathDB GO Biological process mature

microRNAs (1):
hsa-miR-221-3p
